Pathway: Methylmalonic Aciduria Due to Cobalamin-Related Disorders
Species: Mus musculus
Database: PathWhiz, Enrichment Map gene sets
Identifier: PW000208
Note: members projected from human orthologs

Genes (17):
- Abat (4-aminobutyrate aminotransferase)
- Acaca (acetyl-Coenzyme A carboxylase alpha)
- Acadm (acyl-Coenzyme A dehydrogenase, medium chain)
- Acat1 (acetyl-Coenzyme A acetyltransferase 1)
- Acss1 (acyl-CoA synthetase short-chain family member 1)
- Aldh6a1 (aldehyde dehydrogenase family 6, subfamily A1)
- Bckdha (branched chain ketoacid dehydrogenase E1, alpha polypeptide)
- Bckdhb (branched chain ketoacid dehydrogenase E1, beta polypeptide)
- Dbt (dihydrolipoamide branched chain transacylase E2)
- Dld (dihydrolipoamide dehydrogenase)
- Echs1 (enoyl Coenzyme A hydratase, short chain, 1, mitochondrial)
- Hibch (3-hydroxyisobutyryl-Coenzyme A hydrolase)
- Ldhal6b (lactate dehydrogenase A-like 6B)
- Mcee (methylmalonyl CoA epimerase)
- Mlycd (malonyl-CoA decarboxylase)
- Pcca (propionyl-Coenzyme A carboxylase, alpha polypeptide)
- Pccb (propionyl Coenzyme A carboxylase, beta polypeptide)
